MAP3K6 (Homo sapiens): relations recorded in curated interaction databases

MAP3K6 interacts with ACTA2 (BioGRID) [PMID 33961781]; ACTB (BioGRID) [PMID 33961781]; AFG3L2 (BioGRID) [PMID 36736316]; AGL (IntAct/BioGRID) [PMID 32707033]; ASPM (IntAct/BioGRID) [PMID 28514442]; CDC37 (IntAct/BioGRID) [PMID 28514442]; CLEC16A (BioGRID) [PMID 36538041]; D2HGDH (BioGRID) [PMID 33961781]; DHFR (BioGRID) [PMID 33961781]; EEF1AKMT3 (BioGRID) [PMID 33961781]; ERGIC2 (IntAct/BioGRID) [PMID 28514442]; FBXW11 (BioGRID) [PMID 30031111]; FKBP5 (IntAct/BioGRID) [PMID 28514442, 33961781]; GDPD3 (IntAct/BioGRID) [PMID 32707033]; HAL (IntAct/BioGRID) [PMID 32707033]; HNRNPCL2 (BioGRID) [PMID 33961781]; HRAS (BioGRID) [PMID 30655611]; HSP90AA1 (BioGRID) [PMID 22939624]; HSP90AA4P (IntAct) [PMID 28514442]; HSP90AA5P (IntAct/BioGRID) [PMID 28514442, 33961781]; HSP90AB1 (IntAct) [PMID 22939624]; HSP90AB4P (IntAct/BioGRID) [PMID 28514442, 33961781]; KRT2 (BioGRID) [PMID 33961781]; LIMCH1 (BioGRID) [PMID 33961781]; LIMD1 (IntAct/BioGRID) [PMID 28514442, 33961781].
MAP3K6 interacts with MAP2K3 (IntAct/BioGRID) [PMID 31980649]; MAP3K5 (IntAct/BioGRID/HPRD) [PMID 9875215, 11689443, 17210579, 25852190]; MAPK4 (BioGRID) [PMID 33961781]; NPRL2 (BioGRID) [PMID 33961781]; NUDCD2 (BioGRID) [PMID 32665550]; PCDHA12 (BioGRID) [PMID 33961781]; PCDHA4 (IntAct/BioGRID) [PMID 28514442, 33961781]; PEX5 (BioGRID) [PMID 33961781]; PHKA1 (BioGRID) [PMID 28514442, 33961781]; PLEKHO2 (IntAct/BioGRID) [PMID 26186194, 28514442, 33961781]; PRKAA2 (IntAct/BioGRID) [PMID 20562859]; PRKAB2 (IntAct/BioGRID) [PMID 20562859]; RNF123 (IntAct/BioGRID) [PMID 28514442, 33961781]; S100P (BioGRID) [PMID 33961781]; SERPINB3 (IntAct/BioGRID) [PMID 32707033]; SFN (IntAct/BioGRID) [PMID 32707033, 36931259]; SHMT2 (BioGRID) [PMID 22658674]; TGM1 (IntAct/BioGRID) [PMID 32707033]; TNFSF13B (IntAct/BioGRID) [PMID 26186194, 28514442, 33961781]; UBAC1 (IntAct/BioGRID) [PMID 28514442, 33961781]; UBXN6 (BioGRID) [PMID 33961781]; USP4 (IntAct/BioGRID) [PMID 28514442, 33961781]; XRCC5 (IntAct/BioGRID) [PMID 26496610]; YWHAE (IntAct) [PMID 36931259]; YWHAG (IntAct/BioGRID) [PMID 19935702, 28514442, 33961781].
MAP3K6 interacts with YWHAH (IntAct/BioGRID) [PMID 28514442, 33961781].